# Activated B-cell type diffuse large B-cell lymphoma

Organism: Homo sapiens
Source: Enrichr library DisGeNET
Set type: genes associated with a disease
Resource: https://www.disgenet.org

Genes (22):
- AKT1 (AKT serine/threonine kinase 1)
- BATF (basic leucine zipper ATF-like transcription factor)
- BCL2 (BCL2 apoptosis regulator)
- BCL6 (BCL6 transcription repressor)
- BTK (Bruton tyrosine kinase)
- CARD11 (caspase recruitment domain family member 11)
- CD79B (CD79b molecule)
- CDC7 (cell division cycle 7)
- FOXP1 (forkhead box P1)
- GBA1 (glucosylceramidase beta 1)
- GCSAM (germinal center associated signaling and motility)
- IRF4 (interferon regulatory factor 4)
- MALT1 (MALT1 paracaspase)
- MIR155 (microRNA 155)
- MYC (MYC proto-oncogene, bHLH transcription factor)
- MYD88 (MYD88 innate immune signal transduction adaptor)
- NFKB1 (nuclear factor kappa B subunit 1)
- NFKBIA (NFKB inhibitor alpha)
- PRDM1 (PR/SET domain 1)
- SPIB (Spi-B transcription factor)
- STAT3 (signal transducer and activator of transcription 3)
- TP53 (tumor protein p53)
